Organism: Homo sapiens
Source: miEAA, GO Annotations indirect mature

microRNAs (543):
hsa-let-7a-5p, hsa-let-7b-5p, hsa-let-7d-5p, hsa-miR-1-3p, hsa-miR-101-3p, hsa-miR-101-5p, hsa-miR-106a-3p, hsa-miR-106a-5p, hsa-miR-106b-5p, hsa-miR-1178-5p, hsa-miR-1185-2-3p, hsa-miR-1193, hsa-miR-1205, hsa-miR-1207-5p, hsa-miR-122-5p, hsa-miR-1224-3p, hsa-miR-122b-5p, hsa-miR-1234-3p, hsa-miR-1236-3p, hsa-miR-1236-5p, hsa-miR-1238-3p, hsa-miR-124-3p, hsa-miR-1245a, hsa-miR-1249-5p, hsa-miR-125a-3p,
hsa-miR-1266-3p, hsa-miR-1270, hsa-miR-1273h-5p, hsa-miR-1276, hsa-miR-1277-5p, hsa-miR-128-1-5p, hsa-miR-128-2-5p, hsa-miR-1281, hsa-miR-1285-3p, hsa-miR-1287-5p, hsa-miR-1289, hsa-miR-129-5p, hsa-miR-1295b-3p, hsa-miR-1304-3p, hsa-miR-1305, hsa-miR-130a-3p, hsa-miR-130b-3p, hsa-miR-1343-5p, hsa-miR-135a-5p, hsa-miR-135b-5p, hsa-miR-136-5p, hsa-miR-138-5p, hsa-miR-142-3p, hsa-miR-142-5p, hsa-miR-143-3p,
hsa-miR-143-5p, hsa-miR-144-3p, hsa-miR-145-5p, hsa-miR-146a-5p, hsa-miR-1470, hsa-miR-149-3p, hsa-miR-149-5p, hsa-miR-150-5p, hsa-miR-155-5p, hsa-miR-16-1-3p, hsa-miR-16-5p, hsa-miR-17-5p, hsa-miR-181d-3p, hsa-miR-1827, hsa-miR-183-3p, hsa-miR-183-5p, hsa-miR-186-3p, hsa-miR-186-5p, hsa-miR-18a-3p, hsa-miR-1908-5p, hsa-miR-190a-3p, hsa-miR-1910-3p, hsa-miR-193b-3p, hsa-miR-193b-5p, hsa-miR-194-5p,
hsa-miR-196a-3p, hsa-miR-1976, hsa-miR-200c-3p, hsa-miR-204-5p, hsa-miR-205-3p, hsa-miR-205-5p, hsa-miR-20a-5p, hsa-miR-20b-5p, hsa-miR-211-5p, hsa-miR-2110, hsa-miR-2114-5p, hsa-miR-2115-3p, hsa-miR-2116-5p, hsa-miR-212-5p, hsa-miR-216a-5p, hsa-miR-217-5p, hsa-miR-218-2-3p, hsa-miR-218-5p, hsa-miR-219a-5p, hsa-miR-22-3p, hsa-miR-22-5p, hsa-miR-221-5p, hsa-miR-223-5p, hsa-miR-224-3p, hsa-miR-224-5p,
hsa-miR-2276-3p, hsa-miR-2276-5p, hsa-miR-2355-5p, hsa-miR-2392, hsa-miR-23a-3p, hsa-miR-24-3p, hsa-miR-2467-3p, hsa-miR-25-3p, hsa-miR-2682-3p, hsa-miR-2682-5p, hsa-miR-26b-5p, hsa-miR-298, hsa-miR-299-5p, hsa-miR-29a-3p, hsa-miR-29a-5p, hsa-miR-29b-1-5p, hsa-miR-29b-3p, hsa-miR-29c-3p, hsa-miR-300, hsa-miR-301a-3p, hsa-miR-301b-3p, hsa-miR-302a-3p, hsa-miR-302a-5p, hsa-miR-302b-3p, hsa-miR-302c-3p,
hsa-miR-302d-3p, hsa-miR-302e, hsa-miR-30b-3p, hsa-miR-30c-5p, hsa-miR-3130-3p, hsa-miR-3135a, hsa-miR-3135b, hsa-miR-3140-3p, hsa-miR-3150a-3p, hsa-miR-3152-3p, hsa-miR-3153, hsa-miR-3157-5p, hsa-miR-3158-5p, hsa-miR-3160-3p, hsa-miR-3170, hsa-miR-3175, hsa-miR-3179, hsa-miR-3185, hsa-miR-3186-5p, hsa-miR-3187-5p, hsa-miR-3192-5p, hsa-miR-3198, hsa-miR-32-5p, hsa-miR-3200-3p, hsa-miR-3202,
hsa-miR-320a-3p, hsa-miR-329-3p, hsa-miR-330-3p, hsa-miR-331-5p, hsa-miR-335-5p, hsa-miR-338-5p, hsa-miR-33b-3p, hsa-miR-340-5p, hsa-miR-342-3p, hsa-miR-34b-5p, hsa-miR-3606-5p, hsa-miR-3609, hsa-miR-361-5p, hsa-miR-3612, hsa-miR-3613-5p, hsa-miR-362-3p, hsa-miR-3620-3p, hsa-miR-3622b-5p, hsa-miR-363-3p, hsa-miR-3652, hsa-miR-3659, hsa-miR-365a-3p, hsa-miR-365b-3p, hsa-miR-3661, hsa-miR-3663-3p,
hsa-miR-3665, hsa-miR-3666, hsa-miR-3667-3p, hsa-miR-367-3p, hsa-miR-367-5p, hsa-miR-3672, hsa-miR-3680-3p, hsa-miR-3681-5p, hsa-miR-3686, hsa-miR-3689a-3p, hsa-miR-3689b-3p, hsa-miR-3689c, hsa-miR-369-3p, hsa-miR-371a-3p, hsa-miR-371b-3p, hsa-miR-372-3p, hsa-miR-373-3p, hsa-miR-374a-3p, hsa-miR-374a-5p, hsa-miR-374b-5p, hsa-miR-374c-5p, hsa-miR-377-3p, hsa-miR-377-5p, hsa-miR-378a-5p, hsa-miR-381-3p,
hsa-miR-3913-3p, hsa-miR-3934-5p, hsa-miR-3941, hsa-miR-410-3p, hsa-miR-423-3p, hsa-miR-423-5p, hsa-miR-425-3p, hsa-miR-4252, hsa-miR-4257, hsa-miR-4260, hsa-miR-4271, hsa-miR-4273, hsa-miR-4286, hsa-miR-4287, hsa-miR-4294, hsa-miR-4295, hsa-miR-4297, hsa-miR-4300, hsa-miR-4309, hsa-miR-431-5p, hsa-miR-4311, hsa-miR-4325, hsa-miR-4327, hsa-miR-4423-3p, hsa-miR-4423-5p,
hsa-miR-4430, hsa-miR-4432, hsa-miR-4434, hsa-miR-4438, hsa-miR-4445-5p, hsa-miR-4460, hsa-miR-4463, hsa-miR-4466, hsa-miR-4469, hsa-miR-4470, hsa-miR-4480, hsa-miR-4485-5p, hsa-miR-4495, hsa-miR-449c-5p, hsa-miR-450a-2-3p, hsa-miR-450b-5p, hsa-miR-4516, hsa-miR-451b, hsa-miR-4524a-3p, hsa-miR-4524b-3p, hsa-miR-4531, hsa-miR-4537, hsa-miR-454-3p, hsa-miR-455-3p, hsa-miR-4635,
hsa-miR-4640-3p, hsa-miR-4645-5p, hsa-miR-4650-5p, hsa-miR-4651, hsa-miR-466, hsa-miR-4662a-3p, hsa-miR-4662a-5p, hsa-miR-4663, hsa-miR-4667-3p, hsa-miR-4672, hsa-miR-4673, hsa-miR-4676-5p, hsa-miR-4677-5p, hsa-miR-4678, hsa-miR-4684-3p, hsa-miR-4685-3p, hsa-miR-4688, hsa-miR-4691-3p, hsa-miR-4691-5p, hsa-miR-4696, hsa-miR-4706, hsa-miR-4707-3p, hsa-miR-4709-5p, hsa-miR-4720-3p, hsa-miR-4725-3p,
hsa-miR-4727-3p, hsa-miR-4728-5p, hsa-miR-4731-5p, hsa-miR-4736, hsa-miR-4740-3p, hsa-miR-4742-5p, hsa-miR-4747-5p, hsa-miR-4749-5p, hsa-miR-4757-5p, hsa-miR-4763-3p, hsa-miR-4763-5p, hsa-miR-4765, hsa-miR-4767, hsa-miR-4768-5p, hsa-miR-4779, hsa-miR-4781-3p, hsa-miR-4782-3p, hsa-miR-4793-5p, hsa-miR-4796-3p, hsa-miR-483-3p, hsa-miR-484, hsa-miR-485-5p, hsa-miR-486-3p, hsa-miR-491-5p, hsa-miR-498-5p,
hsa-miR-500a-3p, hsa-miR-5011-5p, hsa-miR-504-3p, hsa-miR-507, hsa-miR-508-3p, hsa-miR-5089-5p, hsa-miR-5093, hsa-miR-511-3p, hsa-miR-512-3p, hsa-miR-515-3p, hsa-miR-5186, hsa-miR-5189-5p, hsa-miR-5196-3p, hsa-miR-5196-5p, hsa-miR-519d-3p, hsa-miR-519e-3p, hsa-miR-520a-3p, hsa-miR-520b-3p, hsa-miR-520c-3p, hsa-miR-520d-3p, hsa-miR-520d-5p, hsa-miR-520e-3p, hsa-miR-520g-3p, hsa-miR-520h, hsa-miR-522-3p,
hsa-miR-524-5p, hsa-miR-525-3p, hsa-miR-526b-3p, hsa-miR-526b-5p, hsa-miR-542-3p, hsa-miR-544a, hsa-miR-548aa, hsa-miR-548ac, hsa-miR-548ae-3p, hsa-miR-548ah-3p, hsa-miR-548ah-5p, hsa-miR-548aj-3p, hsa-miR-548am-3p, hsa-miR-548ap-3p, hsa-miR-548aq-3p, hsa-miR-548as-3p, hsa-miR-548at-3p, hsa-miR-548at-5p, hsa-miR-548ay-3p, hsa-miR-548bb-3p, hsa-miR-548d-3p, hsa-miR-548h-3p, hsa-miR-548j-3p, hsa-miR-548t-3p, hsa-miR-548x-3p,
hsa-miR-548z, hsa-miR-557, hsa-miR-5572, hsa-miR-558, hsa-miR-5581-5p, hsa-miR-5582-3p, hsa-miR-5587-5p, hsa-miR-5588-3p, hsa-miR-5589-5p, hsa-miR-5590-3p, hsa-miR-5591-5p, hsa-miR-561-3p, hsa-miR-561-5p, hsa-miR-568, hsa-miR-5681a, hsa-miR-5692b, hsa-miR-5692c, hsa-miR-5693, hsa-miR-5698, hsa-miR-570-3p, hsa-miR-5700, hsa-miR-5703, hsa-miR-574-3p, hsa-miR-574-5p, hsa-miR-575,
hsa-miR-576-5p, hsa-miR-582-5p, hsa-miR-583, hsa-miR-584-3p, hsa-miR-586, hsa-miR-596, hsa-miR-603, hsa-miR-605-3p, hsa-miR-6077, hsa-miR-608, hsa-miR-6086, hsa-miR-6090, hsa-miR-612, hsa-miR-6124, hsa-miR-6126, hsa-miR-619-5p, hsa-miR-620, hsa-miR-624-3p, hsa-miR-627-3p, hsa-miR-628-5p, hsa-miR-631, hsa-miR-636, hsa-miR-640, hsa-miR-642a-5p, hsa-miR-6499-3p,
hsa-miR-650, hsa-miR-6501-5p, hsa-miR-6504-3p, hsa-miR-6506-5p, hsa-miR-651-3p, hsa-miR-6511a-5p, hsa-miR-6512-5p, hsa-miR-6513-3p, hsa-miR-6514-3p, hsa-miR-6516-5p, hsa-miR-652-3p, hsa-miR-655-3p, hsa-miR-657, hsa-miR-660-3p, hsa-miR-661, hsa-miR-663a, hsa-miR-670-3p, hsa-miR-6715a-3p, hsa-miR-6721-5p, hsa-miR-6722-5p, hsa-miR-6726-5p, hsa-miR-6733-5p, hsa-miR-6736-3p, hsa-miR-6739-3p, hsa-miR-6739-5p,
hsa-miR-6743-5p, hsa-miR-6744-3p, hsa-miR-6747-3p, hsa-miR-6749-3p, hsa-miR-675-5p, hsa-miR-6751-5p, hsa-miR-6752-5p, hsa-miR-6763-5p, hsa-miR-6766-3p, hsa-miR-6768-5p, hsa-miR-6778-3p, hsa-miR-6779-5p, hsa-miR-6780a-3p, hsa-miR-6780a-5p, hsa-miR-6780b-5p, hsa-miR-6781-3p, hsa-miR-6781-5p, hsa-miR-6783-5p, hsa-miR-6785-5p, hsa-miR-6787-3p, hsa-miR-6787-5p, hsa-miR-6790-3p, hsa-miR-6792-3p, hsa-miR-6795-3p, hsa-miR-6797-5p,
hsa-miR-6799-5p, hsa-miR-6803-5p, hsa-miR-6804-3p, hsa-miR-6804-5p, hsa-miR-6807-5p, hsa-miR-6808-5p, hsa-miR-6810-5p, hsa-miR-6813-3p, hsa-miR-6815-3p, hsa-miR-6820-5p, hsa-miR-6821-3p, hsa-miR-6825-5p, hsa-miR-6826-3p, hsa-miR-6827-5p, hsa-miR-6828-5p, hsa-miR-6830-5p, hsa-miR-6832-3p, hsa-miR-6833-3p, hsa-miR-6835-3p, hsa-miR-6835-5p, hsa-miR-6842-5p, hsa-miR-6843-3p, hsa-miR-6848-3p, hsa-miR-6849-3p, hsa-miR-6849-5p,
hsa-miR-6855-5p, hsa-miR-6857-5p, hsa-miR-6858-3p, hsa-miR-6859-3p, hsa-miR-6860, hsa-miR-6864-3p, hsa-miR-6864-5p, hsa-miR-6867-5p, hsa-miR-6869-5p, hsa-miR-6870-5p, hsa-miR-6873-3p, hsa-miR-6878-3p, hsa-miR-6879-5p, hsa-miR-6880-3p, hsa-miR-6881-3p, hsa-miR-6883-5p, hsa-miR-6885-3p, hsa-miR-6887-3p, hsa-miR-6890-3p, hsa-miR-6890-5p, hsa-miR-6892-3p, hsa-miR-6893-5p, hsa-miR-6894-3p, hsa-miR-7-5p, hsa-miR-7106-5p,
hsa-miR-7107-5p, hsa-miR-7110-5p, hsa-miR-7150, hsa-miR-7151-3p, hsa-miR-7156-5p, hsa-miR-7160-5p, hsa-miR-744-3p, hsa-miR-744-5p, hsa-miR-7515, hsa-miR-759, hsa-miR-764, hsa-miR-765, hsa-miR-767-5p, hsa-miR-769-5p, hsa-miR-7703, hsa-miR-7850-5p, hsa-miR-7851-3p, hsa-miR-8062, hsa-miR-8073, hsa-miR-8074, hsa-miR-8077, hsa-miR-8079, hsa-miR-8083, hsa-miR-8485, hsa-miR-873-3p,
hsa-miR-876-3p, hsa-miR-877-3p, hsa-miR-885-3p, hsa-miR-885-5p, hsa-miR-889-3p, hsa-miR-920, hsa-miR-921, hsa-miR-924, hsa-miR-92a-2-5p, hsa-miR-92a-3p, hsa-miR-92b-3p, hsa-miR-93-5p, hsa-miR-939-3p, hsa-miR-939-5p, hsa-miR-940, hsa-miR-942-5p, hsa-miR-9500, hsa-miR-98-5p

microRNA set: positive regulation of Rho protein signal transduction (GO:0035025)
